microRNA set: KLHL7
Species: Homo sapiens
Database: miEAA, miRTarBase mature

microRNAs (52):
hsa-miR-103b, hsa-miR-122-5p, hsa-miR-1304-3p, hsa-miR-1306-5p, hsa-miR-1307-3p, hsa-miR-143-5p, hsa-miR-150-5p, hsa-miR-181b-5p, hsa-miR-196a-5p, hsa-miR-203b-3p, hsa-miR-215-3p, hsa-miR-218-1-3p, hsa-miR-3135b, hsa-miR-3194-3p, hsa-miR-3652, hsa-miR-374c-3p, hsa-miR-375-3p, hsa-miR-378a-5p, hsa-miR-4284, hsa-miR-431-5p, hsa-miR-4430, hsa-miR-4474-5p, hsa-miR-4635, hsa-miR-4638-5p, hsa-miR-4677-3p,
hsa-miR-4679, hsa-miR-4680-5p, hsa-miR-4707-3p, hsa-miR-4738-3p, hsa-miR-4772-3p, hsa-miR-500b-3p, hsa-miR-504-3p, hsa-miR-5691, hsa-miR-5693, hsa-miR-5698, hsa-miR-622, hsa-miR-6499-3p, hsa-miR-659-3p, hsa-miR-6741-3p, hsa-miR-6773-3p, hsa-miR-6790-3p, hsa-miR-6805-3p, hsa-miR-6814-5p, hsa-miR-6819-3p, hsa-miR-6821-3p, hsa-miR-6854-5p, hsa-miR-6877-3p, hsa-miR-6879-3p, hsa-miR-6890-3p, hsa-miR-7158-3p,
hsa-miR-7705, hsa-miR-891a-3p
